Bardet-Biedl syndrome 15
Homo sapiens, Alliance of Genome Resources disease annotations

A Bardet-Biedl syndrome that has material basis in homozygous mutation in the WDPCP gene on chromosome 2p15.

Identifier: DOID:0110137
Synonyms: BBS15
Parent terms: is a Bardet-Biedl syndrome
Evidence codes: IAGP association of genotype and phenotype

Associated genes (1):
- WDPCP (WD repeat containing planar cell polarity effector): implicated, IAGP
